# Massive Osteolyses

Organism: Homo sapiens
Source: DisGeNET, all sources
Class: Disease or Syndrome

Score 0.1 to 0.3 (1):
- G6PC1 (glucose-6-phosphatase catalytic subunit 1)

Score below 0.1, mostly text-mined (43):
SLC37A4, PHKA2, APOB, APOE, BTD, SI, MGAM, ABCG8, ADRA2A, ANXA2, APRT, CCKAR, CSF2, CSF3, CTLA4, CYP7A1, FABP2, GBE1, GH1, GNAS, GYG1, GYS2, IL6ST, LAMC2, LRPAP1,
MB, MFAP1, MNAT1, PYGL, PYGM, ROS1, HNF1A, TRAF3, SMUG1, GCA, NT5C3A, CDHR5, MED18, ABCG5, POLDIP3, LINC01193, H3P36, H3C9P

UMLS: C0029438
